fatty-acyl-CoA transport
Drosophila melanogaster, Gene Ontology annotations

The directed movement of fatty acyl coenzyme A into, out of or within a cell, or between cells, by means of some agent such as a transporter or pore. Fatty acyl coenzyme A is an acyl group linked to 3'-phosphoadenosine-(5')diphospho(4')pantatheine (coenzyme A).

Identifier: GO:0015916
Synonyms: fatty acyl CoA transport; fatty acyl coenzyme A transport; fatty acyl-CoA transport
Parent terms: is a organophosphate ester transport; is a nucleobase-containing compound transport; is a thioester transport
Child terms with annotated genes: acetyl-CoA transport (1)
Aspect: biological process
Evidence codes: IEA electronic annotation

Genes annotated directly (1):
- Abcd1 (ATP binding cassette subfamily D member 1): involved in, IEA

Further genes annotated to more specific terms (1):
CG9706
